Organism: Arabidopsis thaliana
Source: Gene Ontology annotations
Aspect: molecular function
Evidence codes: IBA biological aspect of ancestor; IDA direct assay; IEA electronic annotation; IMP mutant phenotype

Genes annotated directly (3):
- ABCC1 (multidrug resistance-associated protein 1): enables, IMP PMID:9223346; IEA
- ABCB4 (ATP binding cassette subfamily B4): enables, IDA PMID:16243904
- ABCC13 (multidrug resistance-associated protein 11): enables, IEA; IBA

Genes annotated directly: enables, IEA (13):
- ABCC10 (multidrug resistance-associated protein 14)
- ABCC11 (multidrug resistance-associated protein 12)
- ABCC12 (multidrug resistance-associated protein 13)
- ABCC14 (multidrug resistance-associated protein 10)
- ABCC15 (multidrug resistance-associated protein 15)
- ABCC2 (multidrug resistance-associated protein 2)
- ABCC3 (multidrug resistance-associated protein 3)
- ABCC4 (multidrug resistance-associated protein 4)
- ABCC5 (multidrug resistance-associated protein 5)
- ABCC6 (multidrug resistance-associated protein 8)
- ABCC7 (multidrug resistance-associated protein 7)
- ABCC8 (multidrug resistance-associated protein 6)
- ABCC9 (multidrug resistance-associated protein 9)

GO term: ABC-type xenobiotic transporter activity
Catalysis of the reaction: ATP + H2O + xenobiotic(in) = ADP + phosphate + xenobiotic(out).
Identifier: GO:0008559
Synonyms: ATP-dependent xenobiotic transmembrane transporter activity; xenobiotic transmembrane transporting ATPase activity
Parent terms: is a xenobiotic transmembrane transporter activity; is a ABC-type transporter activity
